Gene list: Monosaccharide Metabolic Process (GO:0005996)
Species: Homo sapiens
Database: Enrichr library GO Biological Process 2026
Set type: genes annotated to a Gene Ontology biological process
Resource: http://www.geneontology.org/

Genes (9):
FGGY, GAL3ST3, SLC23A2, SLC2A3, CLSTN3, SLC2A1, SLC23A1, GSTO2, GSTO1
